GO term: regulation of sister chromatid segregation
Species: Xenopus tropicalis
Database: Gene Ontology annotations
Description: Any process that modulates the frequency, rate or extent of sister chromatid segregation.
Identifier: GO:0033045
Parent terms: is a regulation of chromosome organization; is a regulation of chromosome segregation
Regulates: regulates sister chromatid segregation
Child terms with annotated genes: negative regulation of sister chromatid segregation (14); regulation of mitotic sister chromatid segregation (19); metaphase/anaphase transition of cell cycle (3); regulation of metaphase/anaphase transition of cell cycle (27)
Aspect: biological process
Evidence codes: IBA biological aspect of ancestor

Genes annotated directly (1):
- rmi2 (RecQ mediated genome instability 2): involved in, IBA

Further genes annotated to more specific terms (31):
- anapc1 (anaphase promoting complex subunit 1)
- anapc11 (anaphase promoting complex subunit 11)
- anapc15 (anaphase promoting complex subunit 15)
- anapc2 (anaphase promoting complex subunit 2)
- anapc4 (anaphase promoting complex subunit 4)
- anapc5 (anaphase promoting complex subunit 5)
- anapc7 (anaphase promoting complex subunit 7)
- aurkb (aurora kinase B)
- bub1 (BUB1 mitotic checkpoint serine/threonine kinase)
- bub1b (BUB1B, mitotic checkpoint serine/threonine kinase)
- bub3 (BUB3 mitotic checkpoint protein)
- cdc16 (cell division cycle 16)
- cdc23 (cell division cycle 23)
- cdc27 (cell division cycle 27)
- cdk5rap2 (CDK5 regulatory subunit associated protein 2)
- cenpe (centromere protein E)
- cul3 (cullin 3)
- fbxo5 (F-box protein 5)
- klhl22 (kelch like family member 22)
- kntc1 (kinetochore associated 1)
- lcmt1 (leucine carboxyl methyltransferase 1)
- mad1l1 (mitotic arrest deficient 1 like 1)
- mad2l1 (mitotic arrest deficient 2 like 1)
- ndc80 (NDC80 kinetochore complex component)
- nek6 (NIMA-related kinase 6)
- spdl1 (spindle apparatus coiled-coil protein 1)
- tex14 (testis expressed 14, intercellular bridge forming factor)
- ttk (TTK protein kinase)
- znf207 (zinc finger protein 207)
- zw10 (zw10 kinetochore protein)
- zwilch (zwilch kinetochore protein)
